embryonic genitalia morphogenesis
Rattus norvegicus, Gene Ontology annotations

The process, occurring in the embryo, by which the anatomical structures of the genitalia are generated and organized.

Identifier: GO:0030538
Parent terms: is a genitalia morphogenesis; is a embryonic organ morphogenesis
Aspect: biological process
Evidence codes: ISO sequence orthology

Genes annotated directly: acts upstream of or within, ISO (4):
Fgf10, Ror2, Tcf7, Tcf7l2
